GO term: glycerol kinase activity
Species: Escherichia coli K-12
Database: Gene Ontology annotations
Description: Catalysis of the reaction: ATP + glycerol = sn-glycerol 3-phosphate + ADP + 2 H+.
Identifier: GO:0004370
Parent terms: is a kinase activity; is a phosphotransferase activity, alcohol group as acceptor
Aspect: molecular function
Evidence codes: IBA biological aspect of ancestor; IDA direct assay; IEA electronic annotation

Genes annotated directly (1):
- glpK (glycerol kinase): enables, IDA PMID:5335908; IEA; IBA
